ZNF346
Homo sapiens, Harmonizome dataset Pathway Commons Protein-Protein Interactions

zinc finger protein 346. The protein encoded by this gene is a nucleolar, zinc finger protein that preferentially binds to double-stranded (ds) RNA or RNA/DNA hybrids, rather than DNA alone. Mutational studies indicate that the zinc finger domains are not only essential for dsRNA binding, but are also required for its nucleolar localization. The encoded protein may be involved in cell growth and survival. It plays a role in protecting neurons by inhibiting cell cycle re-entry via stimulation of p21 gene expression. Alternative splicing of this gene results in multiple transcript variants. [provided by RefSeq, Apr 2015] (NCBI Entrez Gene Database, 23567)

Link: http://www.ncbi.nlm.nih.gov/gene/23567
Set type: interacting protein
Association: protein-protein associations from low-throughput or high-throughput protein-protein interaction data
Measurement: association by data aggregation

Genes (170):
EDC4, RPL36AL, RPS26, RBM14, H2AC4, NOP2, HNRNPR, NCBP1, RPS16, YBX3, FTSJ3, H2AC13, TOLLIP, HNRNPA3, HNRNPU, RBMX, RNF2, SRSF1, KRR1, RPL34, NOA1, HNRNPH1, HNRNPF, SNRPA1, YBX1,
RPS19, RPL7, IFRD1, SNRPB2, EEF1B2, STAU1, FAU, RPL30, GNL3, RPL11, IQCH, EBNA1BP2, CDK3, RPL32, RPA1, TAF1, RPSA, MOV10, HNRNPL, RPL8, RPL6, BRIX1, NOC3L, PHAX, KCTD17,
PURA, DICER1, RPL22, STAU2, LIN28A, HNRNPA1, H2AC20, RPL14, RPA2, RPL15, TUT4, RPL26L1, HNRNPA2B1, SNRPA, MFAP2, FARSA, OLA1, FUS, SNRPG, H1-4, E2F1, XRN2, RPL12, EIF6, H2AC12,
TARBP2, H2AC6, PPP2CA, RPL36A, XPO5, STRBP, RPL3, MPG, RPL27A, RPL38, HSD17B10, DDX3Y, TARDBP, H2AC19, RPS11, RPS3, EIF2B4, TLN1, CCDC124, H2AJ, ADAR, RPL28, SERBP1, MSI2, DLST,
HNRNPH2, RAN, FARSB, TAF15, H2AC25, IGF2BP1, H1-10, CAND1, HP1BP3, RNASEH1, H1-2, EIF2AK2, RRP9, RPS21, HNRNPA0, RPL18, RPL17, ANKHD1, PTBP1, HSPA1L, NOP53, HSPA1B, RPL35, RPS20, RPL26,
ILF2, SF3A2, HNRNPD, RPL31, H2AC7, RPL21, SF3A1, RPL19, RPL23A, HNRNPC, PABPC4, RPS10, SSB, AGO3, RPS24, RPL24, DHX9, ILF3, ADCY5, TOP1, RPL7A, SFPQ, HNRNPLL, DHX36, RPLP1,
CCNA2, UBC, H2AC14, SIRT1, HNRNPH3, HNRNPCL1, RPL37A, RPL4, DHX30, LRPPRC, PPP1CC, DDX5, HNRNPK, RPS3A, LYAR, GTPBP4, RPLP0, RPL23, PRKRA, DDX17
